# Nolc1

Organism: Mus musculus
Source: miEAA, NPInter mature

microRNAs (16):
mmu-miR-1896 mmu-miR-216b-5p mmu-miR-322-3p mmu-miR-340-3p mmu-miR-350-3p mmu-miR-381-3p mmu-miR-410-3p mmu-miR-433-3p mmu-miR-468-3p mmu-miR-539-3p mmu-miR-6240 mmu-miR-669f-3p mmu-miR-675-3p mmu-miR-694 mmu-miR-704 mmu-miR-875-3p
